Organism: Homo sapiens
Source: Enrichr library Rummagene transcription factors
Set type: gene sets mined from supplementary tables of open-access papers
Resource: https://rummagene.com/

Genes (153):
ABCB11, ABCC3, ABCC4, ABCG2, ACTB, AHR, AKR1B10, AKR1B15, AKT1, AMER1, APP, AREG, ATF4, BACH1, BCL2, BIRC2, BPTF, BRCA1, BTRC, CAMKMT, CARM1, CAV1, CBR1, CCL11, CCL13,
CCL8, CD36, CDH1, CES1, CES1P1, CUL3, CXCR3, CYP2A13, CYP2A6, CYP2A7, CYP2E1, DDIT3, EGFR, EIF2S1, ENC1, EP300, ERBB2, ESR1, EZH2, F2RL1, FGF1, FTH1, FTL, FXN, GABPA,
GADD45GIP1, GCLC, GFER, GLO1, GPX2, GSK3B, GSTP1, HACE1, HDAC2, HDAC6, HIF1A, HMGB1, HMOX1, HSF1, IER3, IGF1, IL6, JUN, KEAP1, KLF2, KLF9, KPNA1, KPNA6, KPNB1, KRAS,
MAF, MAFG, MAPK1, MAPK14, MAPK7, MDM2, MFN1, MFN2, MIF, MST1R, MT1X, MT2A, MTOR, MUC5AC, NAT1, NAT2, NCOA3, NFE2, NFE2L1, NFE2L2, NFKB1, NGF, NOX1, NOX4, NPC1,
NQO1, NQO2, NRF1, OLR1, PALB2, PARK7, PARP1, PIK3CA, PIR, POMC, PPARGC1A, PPP3CA, PPP3CB, PRDX1, PREPL, PRKCD, PRKCE, PRMT1, PTGS2, PTMA, RAC1, RAC3, RBX1, RELA, RXRA,
S100A8, S100A9, SHC1, SIAH2, SLC15A1, SLC40A1, SLC7A11, SMAD3, SNCA, SOD1, SOD3, SPP1, SQSTM1, SRXN1, SSB, SYVN1, TARDBP, TP53, UGT2B10, UGT2B11, UGT2B15, UGT2B17, UGT2B28, UGT2B4, UGT2B7,
USP15, VEGFA, YY1

Gene set: PMC6689410-NIHMS1530453-supplement-3.xlsx-NRF Dep Genelist Harmon-https Amp Pharm Mssm Edu Harmonizome Gene Set Nrf2 GeneRIF Biological Term Annotations NKRF
Study: PMC6689410
